Gene set: type b pancreatic cell proliferation
Species: Homo sapiens
Database: Harmonizome dataset GO Biological Process Annotations
Description: The multiplication or reproduction of pancreatic B cells, resulting in the expansion of an pancreatic B cell population. Pancreatic B cell are cells of the pancreas that secrete insulin. (Gene Ontology, GO_0044342)
Link: http://amigo.geneontology.org/amigo/term/GO:0044342
Set type: biological process
Association: gene-biological process associations from curated gene annotations
Measurement: association by literature curation

Genes (8):
BAD, SIDT2, IGFBP5, ADK, BTBD10, IGFBP3, IGFBP4, ANGPTL8
